Organism: Homo sapiens
Source: GeneSigDB
Tissue: Uterine
Study organism: Human
Platform: affy_U133A
Source paper: PMID 16818645, SuppTable21

Genes (59):
AC093850.2, AC110814.1, ADCY1, ADM5, APOE, ARC, ATP6AP1L, BAIAP2, CCL1, CD52, CEMIP, CHAD, CLMP, CLRN3, COL1A1, COL2A1, CRABP2, CRLF1, CXCL14, DLX3, DNM1, DOCK11, DUSP2, EMILIN1, EPOP,
ESRP1, FBXO2, FCN3, FGF19, FGF23, FGFR3, FMNL1, FOXS1, GFRA2, HBA1, KISS1R, LEF1, LONRF2, LY6D, MYLK2, MYRF, NPW, PAK1, PAQR5, PGM5, PIK3AP1, PPP1R14A, PRSS35, RASGEF1A, RBP5,
RP11-617D20.1, SNAP25, TMT1B, TNRC6C, TWIST1, VASN, ZBTB7C, ZIC2, ZNF488

Signature: Uterine_Lucerna06_67genes
Supplementary Table 2: Genes upregulated by EGR-1 over 25 fold 24 h post-infection (67 genes)
